Organism: Homo sapiens
Source: Harmonizome dataset DISEASES Text-mining Gene-Disease Association Evidence Scores
Set type: disease
Association: gene-disease associations from automated text-mining of biomedical literature
Measurement: association by text-mining

Genes (8):
BLNK, LCP2, STAT5B, IGHV5-51, JAK3, SYK, BCR, CD5

Gene set: b cell linker protein deficiency
A hypobammaglobulinemia that is a B cell deficiency caused by a mutation a cytoplasmic linker or adaptor protein that plays a critical role in B cell development, the B cell linker protein (BLNK) gene. Mutations in this gene cause hypoglobulinemia and absent B cells, a disease in which the pro- to pre-B-cell transition is developmentally blocked. The BLNK gene is associated with intracellular calcium mobilization, essential for cell activation. (Human Disease Ontology, DOID_0060027)
